materials
Homo sapiens, Harmonizome dataset GeneRIF Biological Term Annotations

Set type: biological term
Association: gene-biological term associations from literature-supported statements describing functions of genes
Measurement: association by literature curation

Genes (15):
- MMP7 (matrix metallopeptidase 7)
- TP63 (tumor protein p63)
- CFH (complement factor H)
- TRPC6 (transient receptor potential cation channel subfamily C member 6)
- CXCL8 (C-X-C motif chemokine ligand 8)
- CYP27B1 (cytochrome P450 family 27 subfamily B member 1)
- FGFR1 (fibroblast growth factor receptor 1)
- FGF2 (fibroblast growth factor 2)
- PSEN1 (presenilin 1)
- CAPN3 (calpain 3)
- CFL1 (cofilin 1)
- EGLN3 (egl-9 family hypoxia inducible factor 3)
- APP (amyloid beta precursor protein)
- TGFB1 (transforming growth factor beta 1)
- HTRA2 (HtrA serine peptidase 2)
